Mitochondrial Complex II Deficiency Nuclear Type 1
Rattus norvegicus, Rat Genome Database disease ontology annotations

Identifier: DOID:9003055
Synonyms: MC2DN1
Parent terms: is a mitochondrial complex II deficiency
Evidence codes: ISO sequence orthology

Genes annotated directly (3):
- Sdha (succinate dehydrogenase complex flavoprotein subunit A): ISO from OMIM; ISO from ClinVar PMID:10721988
- Sdhaf1 (succinate dehydrogenase complex assembly factor 1): ISO from ClinVar PMID:25741868
- Sdhd (succinate dehydrogenase complex subunit D): ISO from ClinVar PMID:17102085
